# ZNF354B (zinc finger protein 354B)

Organism: Homo sapiens
Source: ChEA3 tissue library, colon
Content: genes co-expressed with the factor in samples of this tissue

Co-expressed genes (300):
DACT3, FAM47C, WDR74, PTCH2, ZPR1, GAGE12H, S1PR3, NRSN1, REXO1L2P, MAGEC1, LHFPL7, PAGE1, RP11-42L13.3, RP1-272E8.2, PPEF2, SPG7, MAPK9, GAGE2A, ADCY9, KIAA0586, TUBA3C, BOD1P2, POGLUT2P1, CYP4X1, MAGEC2,
AC069542.1, FRYL, VPS13C, DUXAP4, SMG1P4, RP11-529A4.12, DADB-110M10.7, XXBAC-BPG32J3.19, RGS21, FOLR1, SSX1, LRP4, LEFTY1, ARHGEF38, PLCH1, USP17L23, TENM1, FAM90A13, ISM2, ROCK1P1, RALGAPA1, GALNT4, CUBNP3, RP11-432I13.6, EPHB3,
TGIF2LX, RASEF, ZNF91, USP17L16P, CHD9, ZBTB38, PATJ, ABCA10, PLCB4, ANKRD54P1, SPATA31E2P, CNN2P7, MECOM, NSFP1, BAZ2B, ZNF808, TDRD5, CFTR, RP11-321E2.8, BIRC6, CACNA1D, DIAPH2, TRIM2, TBL1XR1, TMSB4XP6,
BLTP1, RALGAPA2, UTRN, SPG11, AKAP8P1, PPM1H, ZFC3H1, CCSER1, AKAP9, NRIP1, ELL2P3, SETX, DMXL1, VPS8, CTD-2245F17.3, OR5G3, CNTN3, SMG1, RUBCNL, TRAJ22, SYNE2, ARFGEF1, KMT2C, CEP350, ASH1L,
RP11-44M6.3, SMG1P5, AKAP11, ELOA3DP, AMDHD1, MAGEA6, DGKH, VPS13D, OR7C1, ZNF33A, MON2, ARFGEF3, NIPBL, GOLIM4, SEMA5A, ST8SIA1, DDB1, LTN1, AC000111.4, ZNF292, ZBTB41, EXPH5, UBN2, ZKSCAN1, AC152010.1,
CHD7, RP11-631M6.3, ABCA5, KRT16P5, AC022819.1, TRIO, CENPC, SCAF11, ZFYVE16, ZNF141, ITPR2, RP11-165D20.1, RP11-432M8.5, OR5G5P, RP11-56P9.10, TRAJ33, TSPY3, TRIP11, FAM90A12, ZNF460, RP11-321E2.2, HERC1, BRWD1, DICER1, MYCBP2,
HECTD4, USP17L15, RAPGEF5, GRM8, NEBL, VWA8, ZNF841, AC026348.1, SDHAP2, ZNF737, OXGR1, SMG1P3, LNPEP, FNDC3A, GCC2, EEA1, TNRC6B, RP11-823P9.3, USP24, SETDB2, SRSF1P1, BPTF, ATF7IP, KDM5A, NBEAL1,
MLH3, TCP11, SNRPGP18, CD46, SLC12A2, RABGAP1L, ZNF525, ANHX, PDZD8, CEP290, RPL7P14, ATP8A1, FAM135A, NSD3, FMN1, RPL17P19, CERS6, PLCG2, ATR, BOD1L1, ANKHD1, PGAP1, CH17-472G23.4, INO80D, ZNF780B,
ETS2, NCOR1, ATAD2B, ZNF644, MACF1, GPRIN3, KIF5B, TRAJ6, TLN2, RP11-631M6.2, TASOR, PHF3, NF1, ARID2, ATP11B, PCCA, PTAR1, ANKRD12, MKLN1, KDM4C, PPP1R26P3, XRN1, RP11-460N11.2, ZNF160, CT476828.21,
CT476828.5, AFDN, FGGY, TPP2, ARSD, WASHC4, PLCE1, TRAJ19, RC3H1, BRD10, H2BC8, PHIP, GOLGB1, PAWR, RASA1, ANKRD17, USP34, TRAJ10, CNOT6L, ZNF33B, HELZ, VPS13A, POC1B, TRAJ12, MTMR8,
UGGT1, GUSBP9, SETD2, LRAT, TMEM168, OR10A3, ZNF816, ADD3, SACK1B, ZNF782, PTPRK, SPTBN1, N4BP2, TMEM33, SON, NBPF10, MED13, BDP1, APAF1, GPCPD1, TAOK1, SLC35F5, SMC5, CRYBG3, FAM13A,
POF1B, CHMP1AP1, SPP2, TEP1, BRWD3, RP11-104C4.2, ZNF320, RASA2, RAB3IP, RP5-862P8.2, OSBPL10, PCM1, EXOC1, NHLRC3, ZNF84, RO60, ZNF417, LCORL, PTPRD, FAM204BP, DMXL2, PPP1R9A, RUFY3, SMG1P1, ZC3H11A
